XMD11-50
Homo sapiens, KEA3, KinomeScan library

Content: kinases bound by a drug in KINOMEscan assays

Kinases bound (47):
- TAOK3 (TAO kinase 3)
- DCLK2 (doublecortin like kinase 2)
- TNK1 (tyrosine kinase non receptor 1)
- PI42C
- KCC2D
- EPHB6 (EPH receptor B6)
- STK39 (serine/threonine kinase 39)
- PHKG2 (phosphorylase kinase catalytic subunit gamma 2)
- DSTYK (dual serine/threonine and tyrosine protein kinase)
- CLK1 (CDC like kinase 1)
- CAMK2A (calcium/calmodulin dependent protein kinase II alpha)
- PIK3CG (phosphatidylinositol-4,5-bisphosphate 3-kinase catalytic subunit gamma)
- ALK (ALK receptor tyrosine kinase)
- KPCD3
- PLK1 (polo like kinase 1)
- STK33 (serine/threonine kinase 33)
- RPS6KA4 (ribosomal protein S6 kinase A4)
- MYLK (myosin light chain kinase)
- ABL1 (ABL proto-oncogene 1, non-receptor tyrosine kinase)
- LRRK2 (leucine rich repeat kinase 2)
- MKNK2 (MAPK interacting serine/threonine kinase 2)
- AURKA (aurora kinase A)
- FGFR4 (fibroblast growth factor receptor 4)
- MAPK7 (mitogen-activated protein kinase 7)
- MKNK1 (MAPK interacting serine/threonine kinase 1)
- RPS6KA1 (ribosomal protein S6 kinase A1)
- NLK (nemo like kinase)
- TAOK1 (TAO kinase 1)
- DCLK1 (doublecortin like kinase 1)
- TTK (TTK protein kinase)
- PIK3CA (phosphatidylinositol-4,5-bisphosphate 3-kinase catalytic subunit alpha)
- GAK (cyclin G associated kinase)
- FRK (fyn related Src family tyrosine kinase)
- RPS6KA6 (ribosomal protein S6 kinase A6)
- AURKB (aurora kinase B)
- PTK2 (protein tyrosine kinase 2)
- RPS6KA2 (ribosomal protein S6 kinase A2)
- NUAK1 (NUAK family kinase 1)
- CAMK2G (calcium/calmodulin dependent protein kinase II gamma)
- LTK (leukocyte receptor tyrosine kinase)
- CAMKK2 (calcium/calmodulin dependent protein kinase kinase 2)
- AURKC (aurora kinase C)
- PLK4 (polo like kinase 4)
- TNK2 (tyrosine kinase non receptor 2)
- ROS1 (ROS proto-oncogene 1, receptor tyrosine kinase)
- KPCD1
- NUAK2 (NUAK family kinase 2)
